Disease: Periodontal Atrophy
Species: Rattus norvegicus
Database: Rat Genome Database disease ontology annotations
Description: Degradation or wasting of the PERIODONTIUM tissues that may involve the gum (GINGIVA), the alveolar bone (ALVEOLAR PROCESS), the DENTAL CEMENTUM, or the PERIODONTAL LIGAMENT.
Identifier: DOID:9005858
Synonyms: Atrophy of Periodontium; Gingivo-Osseous Atrophies; Gingivo Osseous Atrophy; Periodontal Atrophies; Periodontium Atrophies; Periodontium Atrophy
Parent terms: is a periodontal disease
Child terms with annotated genes: Alveolar Bone Loss (23)
Evidence codes: IEP expression pattern

Genes annotated directly (1):
- Vegfa (vascular endothelial growth factor A): IEP PMID:22716278

Further genes annotated to more specific terms (23):
Pparg, Alpl, Cxcl3, Agtr2, Il10, Tnfrsf11a, Mmp2, Vtn, Oscar, Ccr2, Parp1, Tnfrsf11b, Ctsk, Agtr1a, Tnf, Itgav, Ace2, Mmp9, Tnfsf11, Il1b, Acp5, Il6, Mas1
